microRNA set: protein deubiquitination
Species: Homo sapiens
Database: miEAA, miRPathDB GO Biological process mature

microRNAs (40):
- hsa-miR-548bb-3p
- hsa-miR-548d-3p
- hsa-miR-548h-3p
- hsa-miR-130a-3p
- hsa-miR-1180-3p
- hsa-miR-651-3p
- hsa-miR-193b-3p
- hsa-miR-29b-3p
- hsa-miR-548ac
- hsa-miR-142-3p
- hsa-miR-18a-5p
- hsa-miR-324-5p
- hsa-miR-19b-3p
- hsa-miR-212-3p
- hsa-miR-195-5p
- hsa-miR-518c-3p
- hsa-miR-548z
- hsa-miR-92a-3p
- hsa-miR-15b-5p
- hsa-miR-200c-5p
- hsa-miR-186-5p
- hsa-miR-16-5p
- hsa-miR-148a-3p
- hsa-miR-145-5p
- hsa-miR-15a-5p
- hsa-miR-106b-5p
- hsa-miR-26a-5p
- hsa-miR-200c-3p
- hsa-miR-19a-3p
- hsa-miR-891a-5p
- hsa-miR-183-5p
- hsa-miR-221-3p
- hsa-miR-125a-5p
- hsa-miR-361-5p
- hsa-miR-141-3p
- hsa-miR-935
- hsa-miR-200a-3p
- hsa-miR-574-3p
- hsa-miR-429
- hsa-miR-494-3p
